glutamate-tRNA ligase activity
Mus musculus, Gene Ontology annotations

Catalysis of the reaction: ATP + L-glutamate + tRNA(Glu) = AMP + diphosphate + L-glutamyl-tRNA(Glu).

Identifier: GO:0004818
Synonyms: glutamyl-tRNA synthetase activity
Parent terms: is a aminoacyl-tRNA ligase activity
Aspect: molecular function
Evidence codes: IBA biological aspect of ancestor; IEA electronic annotation; ISO sequence orthology; ISS sequence or structural similarity

Genes annotated directly (2):
- Ears2 (glutamyl-tRNA synthetase 2, mitochondrial): enables, IEA; ISS; IBA; ISO
- Eprs1 (glutamyl-prolyl-tRNA synthetase 1): enables, IEA; ISS; ISO
